# posterior polymorphous corneal dystrophy 3

Organism: Rattus norvegicus
Source: Alliance of Genome Resources disease annotations
Evidence codes: IEA electronic annotation

A posterior polymorphous corneal dystrophy that has material basis in heterozygous mutation in the ZEB1 gene on chromosome 10p11.22.

Associated genes (1):
- Zeb1 (zinc finger E-box binding homeobox 1): implicated via orthology, IEA based on ZEB1 (Hsa)

Identifier: DOID:0110857
Synonyms: PPCD3
Parent terms: is a monogenic disease; is a posterior polymorphous corneal dystrophy
